GO term: cytosolic ribosome
Species: Rattus norvegicus
Database: Gene Ontology annotations
Description: A ribosome located in the cytosol.
Identifier: GO:0022626
Parent terms: is a ribosome; part of cytosol
Child terms with annotated genes: cytosolic large ribosomal subunit (187); cytosolic small ribosomal subunit (107)
Aspect: cellular component
Evidence codes: IBA biological aspect of ancestor; IDA direct assay; IEA electronic annotation; ISO sequence orthology; ISS sequence or structural similarity

Genes annotated directly (19):
- AABR07064719.2: is active in, IEA
- Apod (apolipoprotein D): located in, IDA PMID:10218791
- Fau (FAU ubiquitin like and ribosomal protein S30 fusion): is active in, IBA | located in, ISO
- LOC120097744 (60S ribosomal protein L37-like): located in, IEA | part of, IEA
- Pelo (pelota mRNA surveillance and ribosome rescue factor): is active in, IBA; IEA; ISO
- Ppargc1a (PPARG coactivator 1 alpha): located in, IDA PMID:17870059
- Riok3 (RIO kinase 3): is active in, IEA; ISO | located in, IEA
- Rnf10 (ring finger protein 10): is active in, ISS; IEA; ISO
- Rpl11 (ribosomal protein L11): located in, IDA PMID:3733691; ISO
- Rpl15 (ribosomal protein L15): located in, IEA; ISO | part of, IEA
- Rpl24 (ribosomal protein L24): located in, IDA PMID:3733691; ISO | part of, IEA
- Rpl3 (ribosomal protein L3): is active in, ISO | located in, ISO
- Rpl37l2 (ribosomal protein L37 like 2): located in, IEA | part of, IEA
- Rpl37l4 (ribosomal protein L37 like 4): located in, IEA | part of, IEA
- Rpl5 (ribosomal protein L5): located in, IDA PMID:3733691; ISO
- Rps27a (ribosomal protein S27a): is active in, IBA | located in, IEA; ISO
- Rps3l1 (ribosomal protein S3 like 1): part of, IEA
- Rps6 (ribosomal protein S6): is active in, ISO | located in, ISO
- Uba52 (ubiquitin A-52 residue ribosomal protein fusion product 1): is active in, IBA; ISO | located in, ISO | part of, IEA

Genes annotated directly: located in, ISO (97):
- LOC100360522 (ribosomal protein P1-like)
- LOC100364427 (ribosomal protein S12-like)
- LOC100910017 (60S ribosomal protein L31-like)
- LOC102550668 (60S ribosomal protein L21-like)
- LOC102550734 (60S ribosomal protein L31-like)
- LOC102555453 (60S ribosomal protein L12-like)
- LOC108350082 (60S ribosomal protein L21 pseudogene)
- LOC108351703 (60S ribosomal protein L27a-like)
- LOC120093557 (60S ribosomal protein L31-like)
- LOC120095270 (60S ribosomal protein L12-like)
- LOC120097492 (uncharacterized LOC120097492)
- LOC120099964 (60S ribosomal protein L21-like)
- LOC120100003 (40S ribosomal protein S12-like)
- LOC120103572 (60S ribosomal protein L21-like)
- LOC134480185 (large ribosomal subunit protein eL21-like)
- LOC134480273 (large ribosomal subunit protein eL21-like)
- LOC134480302 (large ribosomal subunit protein eL21-like)
- LOC134480579 (large ribosomal subunit protein eL21-like)
- LOC134480843 (large ribosomal subunit protein eL21-like)
- LOC134484045 (large ribosomal subunit protein eL21-like)
- LOC134484054 (large ribosomal subunit protein eL21)
- LOC134484062 (large ribosomal subunit protein eL21-like)
- LOC134485591 (large ribosomal subunit protein eL21-like)
- LOC134485599 (large ribosomal subunit protein eL21-like)
- LOC134485939 (large ribosomal subunit protein eL21-like)
- LOC134486414 (large ribosomal subunit protein eL21)
- LOC134486654 (large ribosomal subunit protein eL21-like)
- Repin1 (replication initiator 1)
- Rpl10 (ribosomal protein L10)
- Rpl12 (ribosomal protein L12)
- Rpl13 (ribosomal protein L13)
- Rpl13a (ribosomal protein L13A)
- Rpl14 (ribosomal protein L14)
- Rpl17 (ribosomal protein L17)
- Rpl18 (ribosomal protein L18)
- Rpl18a (ribosomal protein L18A)
- Rpl19 (ribosomal protein L19)
- Rpl21 (ribosomal protein L21)
- Rpl21l1 (ribosomal protein L21 like 1)
- Rpl21l2 (ribosomal protein L21 like 2)
- Rpl21l3 (ribosomal protein L21 like 3)
- Rpl21l6 (ribosomal protein L21 like 6)
- Rpl22 (ribosomal protein L22)
- Rpl26 (ribosomal protein L26)
- Rpl27a (ribosomal protein L27A)
- Rpl27al3 (ribosomal protein L27A like 3)
- Rpl27al5 (ribosomal protein L27A like 5)
- Rpl28 (ribosomal protein L28)
- Rpl28l2 (ribosomal protein L28 like 2)
- Rpl28l4 (ribosomal protein L28 like 4)
- Rpl29 (ribosomal protein L29)
- Rpl31l12 (ribosomal protein L31 like 12)
- Rpl31l15 (ribosomal protein L31 like 15)
- Rpl31l2 (ribosomal protein L31-like 2)
- Rpl31l7 (ribosomal protein L31 like 7)
- Rpl31l9 (ribosomal protein L31 like 9)
- Rpl32 (ribosomal protein L32)
- Rpl34 (ribosomal protein L34)
- Rpl35 (ribosomal protein L35)
- Rpl35a (ribosomal protein L35A)
- Rpl36 (ribosomal protein L36)
- Rpl36l3 (ribosomal protein L36 like 3)
- Rpl36l5 (ribosomal protein L36 like 5)
- Rpl36l6 (ribosomal protein L36 like 6)
- Rpl36l7 (ribosomal protein L36 like 7)
- Rpl38 (ribosomal protein L38)
- Rpl39 (ribosomal protein L39)
- Rpl4 (ribosomal protein L4)
- Rpl6 (ribosomal protein L6)
- Rpl7 (ribosomal protein L7)
- Rpl7a (ribosomal protein L7A)
- Rpl8 (ribosomal protein L8)
- Rpl9 (ribosomal protein L9)
- Rplp0 (ribosomal protein lateral stalk subunit P0)
- Rplp1 (ribosomal protein lateral stalk subunit P1)
- Rplp1l1 (ribosomal protein lateral stalk subunit P1 like 1)
- Rps12 (ribosomal protein S12)
- Rps12l1 (ribosomal protein S12 like 1)
- Rps12l12 (ribosomal protein S12-like 12)
- Rps12l2 (ribosomal protein S12-like 2)
- Rps12l7 (ribosomal protein S12-like 7)
- Rps12l8 (ribosomal protein S12 like 8)
- Rps13 (ribosomal protein S13)
- Rps14 (ribosomal protein S14)
- Rps15a (ribosomal protein S15a)
- Rps18 (ribosomal protein S18)
- Rps18l1 (ribosomal protein S18-like 1)
- Rps2 (ribosomal protein S2)
- Rps25 (ribosomal protein s25)
- Rps3 (ribosomal protein S3)
- Rps3a (ribosomal protein S3a)
- Rps4x (ribosomal protein S4, X-linked)
- Rps7 (ribosomal protein S7)
- Rps8 (ribosomal protein S8)
- Rps9 (ribosomal protein S9)
- Rps9l1 (ribosomal protein S9 like 1)
- Rpsa (ribosomal protein SA)

Genes annotated directly: located in, IEA (58):
- Rbs10l2 (ribosomal protein S10 like 2)
- ENSRNOG00000064104
- Rps16l1 (ribosomal protein S16 like 1)
- Rps28 (ribosomal protein S28)
- Rps21 (ribosomal protein S21)
- LOC102548369 (40S ribosomal protein S16-like)
- Rps28-ps5 (ribosomal protein S28, pseudogene 5)
- ENSRNOG00000070133
- Rps24-ps19 (ribosomal protein S24, pseudogene 19)
- Rpl15l3 (ribosomal protein L15 like 3)
- LOC100911728 (40S ribosomal protein S27-like)
- Rpl23al8 (ribosomal protein L23A like 8)
- Rps27l (ribosomal protein S27-like)
- ENSRNOG00000067804
- LOC100910180 (60S ribosomal protein L36a-like)
- LOC100361180 (40S ribosomal protein S17-like)
- AC118772.1
- Rps26l6 (ribosomal protein S26 like 6)
- LOC103693494 (60S ribosomal protein L36a-like)
- Rps26l4 (ribosomal protein S26 like 4)
- Rps10-ps22 (ribosomal protein S10, pseudogene 22)
- Rps20l3 (ribosomal protein S20 like 3)
- Mrpl23 (mitochondrial ribosomal protein L23)
- Rps19l3 (ribosomal protein S19-like 3)
- Mrpl32 (mitochondrial ribosomal protein L32)
- Rps24l7 (ribosomal protein S24 like 7)
- LOC100359505 (40S ribosomal protein S21-like)
- Rpl15l1 (ribosomal protein L15 like 1)
- Rps23-ps11 (ribosomal protein S23, pseudogene 11)
- Rps20l1 (ribosomal protein S20 like 1)
- Mrpl33 (mitochondrial ribosomal protein L33)
- Rps26-ps12 (ribosomal protein S26, pseudogene 12)
- Rps20l2 (ribosomal protein S20 like 2)
- Rps10l2 (ribosomal protein S10-like 2)
- Rps24-ps18 (ribosomal protein S24, pseudogene 18)
- LOC120103001 (40S ribosomal protein S20-like)
- Rps28-ps4 (ribosomal protein S28, pseudogene 4)
- Rps26 (ribosomal protein S26)
- Rps29 (ribosomal protein S29)
- Rps19l4 (ribosomal protein S19 like 4)
- Rps20l4 (ribosomal protein S20 like 4)
- LOC134478821 (small ribosomal subunit protein eS26-like)
- Rps10l7 (ribosomal protein S10 like 7)
- Rpl23al4 (ribosomal protein L23A like 4)
- LOC120095010 (40S ribosomal protein S19-like)
- LOC100362366 (40S ribosomal protein S17-like)
- LOC120093118 (uncharacterized LOC120093118)
- LOC100910714 (60S ribosomal protein L36a-like)
- Rps16-ps7 (ribosomal protein S16, pseudogene 7)
- Rps24l3 (ribosomal protein S24 like 3)
- Rps26-ps13 (ribosomal protein S26, pseudogene 13)
- Rps27l3 (ribosomal protein S27 like 3)
- LOC108353425 (40S ribosomal protein S27-like)
- Rps10l6 (ribosomal protein S10 like 6)
- Rpl23al2 (ribosomal protein L23A like 2)
- Rps23l1 (ribosomal protein S23 like 1)
- Rps17l2 (ribosomal protein S17 like 2)
- Rps24-ps17 (ribosomal protein S24, pseudogene 17)

Genes annotated directly: located in, IEA; ISO (21):
Rps15, Rpl23al7, Rps10, Rps11, Rpl37l1, Rps19, Rpl36a, Rps27, Rps24, Rpl37a, Rpl36al1, Rpl23a, Rps23, Rpl23al6, Rps17, Rpl37, Rpl23al9, Rps5, Rps20, Rps16, Rpl23al1

Genes annotated directly: is active in, ISO (8):
- Ascc3 (activating signal cointegrator 1 complex subunit 3)
- Eef1a1 (eukaryotic translation elongation factor 1 alpha 1)
- Hbs1l (HBS1-like translational GTPase)
- Nemf (nuclear export mediator factor)
- Rnf14 (ring finger protein 14)
- Rnf25 (ring finger protein 25)
- Usp10 (ubiquitin specific peptidase 10)
- Zfp598 (zinc finger protein 598)

Genes annotated directly: is active in, IEA; ISO (6):
Abce1, Ascc2, Etf1, Gcn1, Gspt1, Ltn1

Genes annotated directly: is active in, IBA (5):
Ubbl1 Ubb Ubcl1 Isg15 Ubc

Genes annotated directly: located in, ISO | part of, IEA (4):
Rpl27, Rpl10a, Rpl31, Rpl23

Further genes annotated to more specific terms (110):
- Rps15al4 (ribosomal protein S15A-like 4)
- Rpl12l2 (ribosomal protein L12 like 2)
- Rpl27l7 (ribosomal protein L27 like 7)
- LOC134483817 (large ribosomal subunit protein eL8-like)
- Rpl35l1 (ribosomal protein L35 like 1)
- AC128901.1
- Rps8-ps17 (ribosomal protein S8, pseudogene 17)
- Rplp2l2 (ribosomal protein lateral stalk subunit P2 like 2)
- Rpl7l1 (ribosomal protein L7-like 1)
- Rplp2l3 (ribosomal protein lateral stalk subunit P2 like 3)
- Ddx3x (DEAD-box helicase 3, X-linked)
- Rpl35al5 (ribosomal protein L35A like 5)
- LOC120093247 (60S ribosomal protein L29-like)
- Larp4 (La ribonucleoprotein 4)
- AABR07026048.1
- Rpl41 (ribosomal protein L41)
- AABR07058937.1
- ENSRNOG00000069707
- LOC120100542 (60S ribosomal protein L17-like)
- Faul1 (FAU ubiquitin like and ribosomal protein S30 fusion like 1)
- LOC100361259 (60S ribosomal protein L13-like)
- Dhx29 (DExH-box helicase 29)
- Rps25l2 (ribosomal protein S25 like 2)
- LOC100365839 (40S ribosomal protein S3a-like)
- Rpl32l5 (ribosomal protein L32 like 5)
- Rplp0l1 (ribosomal protein lateral stalk subunit P0 like 1)
- Rps2-ps17 (ribosomal protein S2, pseudogene 17)
- Rps29-ps19 (ribosomal protein S29, pseudogene 19)
- LOC134486107 (large ribosomal subunit protein eL8-like)
- Rpl30l2 (ribosomal protein L30-like 2)
- Rpl27al7 (ribosomal protein L27A like 7)
- Rpl17-ps11 (ribosomal protein L17, pseudogene 11)
- Rpl27l1 (ribosomal protein L27 like 1)
- LOC108349436 (40S ribosomal protein S2 pseudogene)
- Rpl30 (ribosomal protein L30)
- Rpl10al2 (ribosomal protein L10A like 2)
- LOC102553078 (ubiquitin-like protein FUBI-like)
- LOC103690796 (60S ribosomal protein L9-like)
- Zcchc17 (zinc finger CCHC-type containing 17)
- Rps29-ps20 (ribosomal protein S29, pseudogene 20)
- LOC134484088 (large ribosomal subunit protein eL29-like)
- Rpl34l1 (ribosomal protein L34 like 1)
- Rps8l1 (ribosomal protein S8 like 1)
- Rpl34l2 (ribosomal protein L34 like 2)
- Rpl27al2 (ribosomal protein L27A like 2)
- LOC120096991 (60S ribosomal protein L31-like)
- LOC102548890 (ubiquitin-like protein FUBI-like)
- LOC102550534 (ubiquitin-like protein FUBI-like)
- Rpl10-ps14 (ribosomal protein L10, pseudogene 14)
- Rpl38l1 (ribosomal protein L38 like 1)
- Rps12l4 (ribosomal protein S12-like 4)
- LOC120095889 (60S ribosomal protein L29-like)
- Rpl17l5 (ribosomal protein L17 like 5)
- Rpl39l4 (ribosomal protein L39 like 4)
- Rpl30l3 (ribosomal protein L30-like 3)
- Rps12l10 (ribosomal protein S12 like 10)
- AABR07049918.1
- Rpl18al1 (ribosomal protein L18A like 1)
- ENSRNOG00000066539
- Rpl27l2 (ribosomal protein L27 like 2)
- Rpl32l2 (ribosomal protein L32 like 2)
- Rps18l3 (ribosomal protein S18 like 3)
- Rpl35al6 (ribosomal protein L35A like 6)
- LOC120093238 (60S ribosomal protein L35-like)
- LOC134486536 (large ribosomal subunit protein uL22-like)
- Rpl39l2 (ribosomal protein L39 like 2)
- Rpl38l3 (ribosomal protein L38 like 3)
- Rps18l5 (ribosomal protein S18-like 5)
- Rpl8l1 (ribosomal protein L8 like 1)
- Rps12l5 (ribosomal protein S12 like 5)
- LOC134478854 (large ribosomal subunit protein uL29-like)
- Rpl39l3 (ribosomal protein L39 like 3)
- Rpl38l4 (ribosomal protein L38 like 4)
- Rps29-ps21 (ribosomal protein S29, pseudogene 21)
- Rpl19l4 (ribosomal protein L19 like 4)
- Rpl38l5 (ribosomal protein L38 like 5)
- Rps15al2 (ribosomal protein S15A-like 2)
- Rpl17l3 (ribosomal protein L17 like 3)
- LOC120098629 (60S ribosomal protein L29-like)
- Rpl30l1 (ribosomal protein L30-like 1)
- Rpl35al8 (ribosomal protein L35A like 8)
- LOC134480154 (large ribosomal subunit protein eL21-like)
- AABR07034641.1
- LOC108350588 (60S ribosomal protein L23-like)
- Rps15al7 (ribosomal protein S15a like 7)
- LOC100912027 (60S ribosomal protein L27-like)
- Rpl39l1 (ribosomal protein L39 like 1)
- LOC134486984 (large ribosomal subunit protein eL33-like)
- Rpl36l2 (ribosomal protein L36 like 2)
- Rps11l1 (ribosomal protein S11 like 1)
- LOC100359613 (60S ribosomal protein L12-like)
- Rpl35l2 (ribosomal protein L35 like 2)
- Rpl3l (ribosomal protein L3-like)
- Rps25-ps11 (ribosomal protein S25, pseudogene 11)
- ENSRNOG00000064315
- Rpl10al1 (ribosomal protein L10A like 1)
- Rplp2 (ribosomal protein lateral stalk subunit P2)
- Rps25l3 (ribosomal protein S25 like 3)
- Rpl35al7 (ribosomal protein L35A like 7)
- LOC120101650 (40S ribosomal protein S14-like)
- LOC148000303 (large ribosomal subunit protein eL21 pseudogene)
- Rpl14l2 (ribosomal protein L14 like 2)
- Rpl10l (ribosomal protein L10 like)
- AABR07016623.1
- Rps18l2 (ribosomal protein S18 like 2)
- AABR07007121.1
- Rps2-ps42 (ribosomal protein S2, pseudogene 42)
- Rpl24l1 (ribosomal protein L24 like 1)
- Rps13l1 (ribosomal protein S13 like 1)
- LOC120100647 (60S ribosomal protein L17-like)
